Relations of Homo sapiens ETV1 in MSigDB transcription factor motif sets, through Pathway Commons

ETV1 has its expression controlled by ARNT; CEBPA; CEBPB; CUX1; FOXC1; FOXF2; FOXI1; FOXJ1; FOXO1; FOXO4; GATA1; HNF4A; ITGAL; LEF1; MAX; MAZ; MEF2A; MEIS1; MYC; MYCN; MYOD1; NKX2-1; PAX4; PAX6; POU2F1.
ETV1 has its expression controlled by POU6F1; PRRX2; REL; REPIN1; SOX9; SP1; SPI1; TCF3; TFAP4; TFCP2; TLX2; TP53; VSX1; YY1.